Organism: Mus musculus
Source: miEAA, miRTarBase mature

microRNAs (17):
- mmu-miR-467f
- mmu-miR-297b-3p
- mmu-miR-466d-3p
- mmu-miR-466b-3p
- mmu-miR-467g
- mmu-miR-466e-3p
- mmu-miR-466n-3p
- mmu-miR-3060-3p
- mmu-miR-466m-3p
- mmu-miR-466p-3p
- mmu-miR-466c-3p
- mmu-miR-1b-5p
- mmu-miR-664-3p
- mmu-miR-466f-3p
- mmu-miR-669m-3p
- mmu-miR-466a-3p
- mmu-miR-466o-3p

microRNA set: Prl5a1
